Organism: Homo sapiens
Source: Harmonizome dataset CCLE Cell Line Gene Mutation Profiles
Set type: cell line
Association: gene-cell line associations by mutation of gene in cell line
Measurement: gene mutation by hybrid capture sequencing

Genes (51):
- CLTCL1 (clathrin heavy chain like 1)
- PAX3 (paired box 3)
- RPS6KA5 (ribosomal protein S6 kinase A5)
- NOTCH4 (notch receptor 4)
- EIF2AK4 (eukaryotic translation initiation factor 2 alpha kinase 4)
- NCAM1 (neural cell adhesion molecule 1)
- ITPR2 (inositol 1,4,5-trisphosphate receptor type 2)
- IDH2 (isocitrate dehydrogenase (NADP(+)) 2)
- KIT (KIT proto-oncogene, receptor tyrosine kinase)
- PGGT1B (protein geranylgeranyltransferase type I subunit beta)
- P4HB (prolyl 4-hydroxylase subunit beta)
- CNTN6 (contactin 6)
- MAML3 (mastermind like transcriptional coactivator 3)
- CARD10 (caspase recruitment domain family member 10)
- KLK7 (kallikrein related peptidase 7)
- NFATC1 (nuclear factor of activated T cells 1)
- MAP3K4 (mitogen-activated protein kinase kinase kinase 4)
- USP6 (ubiquitin specific peptidase 6)
- CAMK1G (calcium/calmodulin dependent protein kinase IG)
- GRIA3 (glutamate ionotropic receptor AMPA type subunit 3)
- MAP3K1 (mitogen-activated protein kinase kinase kinase 1)
- VEGFC (vascular endothelial growth factor C)
- MDM2 (MDM2 proto-oncogene)
- CYB5R4 (cytochrome b5 reductase 4)
- PATZ1 (POZ/BTB and AT hook containing zinc finger 1)
- CEP43 (centrosomal protein 43)
- MAK (male germ cell associated kinase)
- AKAP12 (A-kinase anchoring protein 12)
- PRKDC (protein kinase, DNA-activated, catalytic subunit)
- RECQL4 (RecQ like helicase 4)
- NPR1 (natriuretic peptide receptor 1)
- MAP3K10 (mitogen-activated protein kinase kinase kinase 10)
- AAK1 (AP2 associated kinase 1)
- MLKL (mixed lineage kinase domain like pseudokinase)
- TTN (titin)
- MAML2 (mastermind like transcriptional coactivator 2)
- CTBP2 (C-terminal binding protein 2)
- TTBK2 (tau tubulin kinase 2)
- STK31 (serine/threonine kinase 31)
- PDE4DIP (phosphodiesterase 4D interacting protein)
- GUCY2F (guanylate cyclase 2F, retinal)
- TP53 (tumor protein p53)
- PIK3C2G (phosphatidylinositol-4-phosphate 3-kinase catalytic subunit type 2 gamma)
- TOPBP1 (DNA topoisomerase II binding protein 1)
- FBN2 (fibrillin 2)
- CXCL12 (C-X-C motif chemokine ligand 12)
- NR1H2 (nuclear receptor subfamily 1 group H member 2)
- EP300 (EP300 lysine acetyltransferase)
- RASA3 (RAS p21 protein activator 3)
- ADAM17 (ADAM metallopeptidase domain 17)
- MAPK14 (mitogen-activated protein kinase 14)

Gene list: SW1353
